GO term: positive regulation of interleukin-22 production
Species: Rattus norvegicus
Database: Gene Ontology annotations
Description: Any process that activates or increases the frequency, rate, or extent of interleukin-22 production.
Identifier: GO:0032746
Synonyms: positive regulation of IL-22 production; up regulation of interleukin-22 production; up-regulation of interleukin-22 production; upregulation of interleukin-22 production
Parent terms: is a positive regulation of cytokine production; is a regulation of interleukin-22 production
Regulates: positively regulates interleukin-22 production
Aspect: biological process
Evidence codes: ISO sequence orthology

Genes annotated directly (1):
- Gpr65 (G-protein coupled receptor 65): involved in, ISO
